Disease: Toxocara Canis Infection (Canine Roundworms)
Species: Mus musculus
Database: Rat Genome Database disease ontology annotations
Identifier: DOID:9000350
Synonyms: Human infection with the larvae of canine or feline roundworms; Toxocara catis infection (feline roundworms)
Parent terms: is a toxocariasis
Evidence codes: IEP expression pattern

Genes annotated directly (1):
- Ccl11 (C-C motif chemokine ligand 11): IEP PMID:16168564
